Transcription factor: ZBED4 (zinc finger BED-type containing 4)
Species: Homo sapiens
Database: ChEA3 tissue library, all tissues
Content: genes co-expressed with the factor in samples of this tissue

Co-expressed genes (300):
USP20, HSP90B1, HNRNPU, TMPRSS9, IQGAP1, NGDN, CDR2, ILF3, CHD4, DPAGT1, LMNB1, INCENP, NUP133, TCF3, SFPQ, TRBV7-6, KHSRP, TRRAP, HCFC1, HNRNPUL1, PTBP1, LMNB2, RCC2, PRPF8, BRD1,
TRIM28, SMARCD1, PRRC2A, NOL11, SMARCC1, NSD2, PHF10, GMPPB, STRN4, NUP210, EEF2, NXT1, KIFC1, EXOSC10, HNRNPL, ACIN1, RPL18AP2, GCN1, MKI67, U2AF2, GATAD2A, AC026954.6, POLE, NONO, ABCC1,
SNRNP200, CAD, HNRNPA0, FBXL19, PRKDC, NUP205, KHDRBS1, CERS6, POLD1, RBM12, ALDH3A2, CNOT1, ATXN2L, MCM5, NCAPD2, EIF3B, CYLD, YBX1, UBTF, RBM15B, SMARCA4, SREBF2, AC013410.1, CBX2, SSRP1,
MCM2, EIF3A, PRRC2B, HASPIN, ZNF609, HNRNPD, PABPC1, TMPO, TCF20, KPNB1, WDR82, HNRNPA1, MTOR, FABP5P10, DCAF15, IPO5, KDM5C, HDGF, CCAR2, HNRNPA3, PPP6R1, NCAPD3, PPM1G, MBTPS1, HUWE1,
YLPM1, EIF4G1, ARID1A, MCM3AP, SERBP1, HNRNPM, HIRA, EEF1G, SRRM2, MAZ, EP400, SF1, CHERP, PHRF1, TUBB, SRCAP, BLTP2, LARP1, MCM4, SPDYE4, TACC3, XPO1, DHX37, NOP9, MTA1,
TET3, DHX9, SEPTIN9, SPINDOC, NUP153, RNF138P1, PRPF19, BAHCC1, HNRNPA1P46, SF3A1, CPSF7, RBM15, SENP3, MTMR1, NOP14, NACC1, E2F1, PFAS, ALYREF, MTA2, EEF1A1, PARP1, DDX11, PLCG1, TOPBP1,
AC005094.2, ZSCAN22, GLYR1, CSNK1G2, RNF216, UBA1, KDM3B, USP7, ZBTB12, CDC25A, BAZ1B, RRP1B, SMC1A, HNRNPK, POM121, ANAPC1, RPLP2P1, TWNK, PRR12, UBE2O, SMPD4, ARHGAP11A, FTLP1, DDX23, SEC16A,
KDM1A, NFATC2, FAM168B, SUGP2, DOT1L, RAVER1, SAFB, UBR4, MCM3, QSOX2, RPL29P3, HNRNPAB, RCOR2, HTT, TAF15, POLG, SPDYE18, DHX15, HERC4, PANK3, CARM1, IPO7, FUS, SMG5, PRMT1,
CNOT3, GANAB, H2AX, ELOA, CKAP5, RCC1, CDK12, VCP, BAG6, BAZ2A, ERP44, SRSF2, VARS1, SETD1A, MYBBP1A, KMT2B, MCM7, SRSF1, POLR2A, CAPRIN1, TOMM20, AP3D1, MEX3C, RAI1, FOXM1,
PES1, RPL4, NSD1, SF3A2, SF3B3, GEMIN4, ACACA, HMGB1P12, UHRF1, DIDO1, NCAPG2, MTMR4, C2CD5, SCAF4, ESPL1, RAD23B, NUP62, PATL1, UBA2, TRIP12, WDR5, RNF40, NUP188, TRAF4, SBF1,
MANEA, PBX2, ZNF207, MYBL2, LONP1, GDPD4, MDC1, NOLC1, RPL7A, H1-10, RPS2, MLEC, UTP15, DAZAP1, ANP32A, SYNCRIP, RYBP, XPO5, C2orf69, CDCA5, CDK6, MACROH2A1, ABL1, LRRC59, ZNF598,
DHFR, UPF1, ICE1, SRRT, GTF3C1, PDCD11, NT5DC2, TICRR, CHTF18, EP300, ATAD3A, CNOT6, FAAP100, SYMPK, LIG1, SART3, UBP1, INTS1, REPIN1, NCAPH, TTLL12, BRD2, CCNA2, PHB2, HNRNPUL2
